Organism: Drosophila melanogaster
Source: FlyEnrichr library GO Biological Process 2018
Set type: genes annotated to a Gene Ontology biological process

Genes (140):
- tum (tumbleweed)
- GlnRS (Glutaminyl-tRNA synthetase)
- AMPKalpha (AMP-activated protein kinase alpha subunit)
- ct (cut)
- CG9705 (uncharacterized protein)
- CSN5 (COP9 signalosome subunit 5)
- foxo (forkhead box, sub-group O)
- Tm1 (Tropomyosin 1)
- beta-Spec (beta Spectrin)
- ab (abrupt)
- Actbeta (Activin-beta)
- baz (bazooka)
- robl (roadblock)
- ci (cubitus interruptus)
- Nct (Nicastrin)
- lola (longitudinals lacking)
- trc (tricornered)
- Drgx (Dorsal root ganglia homeobox)
- babo (baboon)
- Dlic (Dynein light intermediate chain)
- shot (short stop)
- kn (knot)
- ssh (slingshot)
- Hand (hand)
- dally (division abnormally delayed)
- Cdc42 (Cell division cycle 42)
- robo1 (roundabout 1)
- Smox (Smad on X)
- Ptp69D (Protein tyrosine phosphatase 69D)
- pdm3 (pou domain motif 3)
- wit (wishful thinking)
- seq (sequoia)
- ara (araucan)
- ham (hamlet)
- Vav (Vav guanine nucleotide exchange factor)
- Rho1 (Rho1)
- Dref (DNA replication-related element factor)
- scro (scarecrow)
- sff (sugar-free frosting)
- Khc (Kinesin heavy chain)
- amos (absent MD neurons and olfactory sensilla)
- SCAR (SCAR)
- Tbcd (Tubulin-binding cofactor D)
- dom (domino)
- ftz-f1 (ftz transcription factor 1)
- path (pathetic)
- fax (failed axon connections)
- Trim9 (Tripartite motif containing 9)
- Sema1a (Semaphorin 1a)
- rictor (rapamycin-insensitive companion of Tor)
- peb (pebbled)
- cwo (clockwork orange)
- rho (rhomboid)
- usp (ultraspiracle)
- sens (senseless)
- gcm2 (gcm2)
- Gnf1 (Germ line transcription factor 1)
- nub (nubbin)
- prel (preli-like)
- Poxm (Pox meso)
- gcm (glial cells missing)
- EcR (Ecdysone receptor)
- Arpc1 (Actin-related protein 2/3 complex, subunit 1)
- fru (fruitless)
- Nrg (Neuroglian)
- Hem (HEM-protein)
- Fmr1 (Fragile X messenger ribonucleoprotein 1)
- hid (head involution defective)
- cnn (centrosomin)
- fra (frazzled)
- Lis-1 (Lissencephaly-1)
- betaTub60D (beta-Tubulin at 60D)
- GlyRS (Glycyl-tRNA synthetase)
- RunxA (Runt related A)
- Optix (optix)
- S6k (Ribosomal protein S6 kinase)
- Pi3K92E (Phosphatidylinositol 3-kinase 92E)
- CG10431 (uncharacterized protein)
- pho (pleiohomeotic)
- Nak (Numb-associated kinase)
- SMC1 (Structural maintenance of chromosomes 1)
- brm (brahma)
- pros (prospero)
- shg (shotgun)
- CG8765 (uncharacterized protein)
- jim (jim)
- Gclc (Glutamate-cysteine ligase catalytic subunit)
- Dark (Death-associated APAF1-related killer)
- Cdk5 (Cyclin-dependent kinase 5)
- Dhc64C (Dynein heavy chain 64C)
- br (broad)
- retn (retained)
- vvl (ventral veins lacking)
- stan (starry night)
- Rel (Relish)
- CG11398 (uncharacterized protein)
- cnc (cap-n-collar)
- E(spl)m8-HLH (Enhancer of split m8, helix-loop-helix)
- pum (pumilio)
- Snoo (Sno oncogene)
- shrb (shrub)
- Scm (Sex comb on midleg)
- futsch (futsch)
- CG32564 (uncharacterized protein)
- kay (kayak)
- mfas (midline fasciclin)
- CG11584 (uncharacterized protein)
- Mtp (Microsomal triacylglycerol transfer protein)
- msn (misshapen)
- mTor (mechanistic Target of rapamycin)
- Sin1 (SAPK-interacting protein 1)
- mid (midline)
- WASp (WASp)
- ckn (caskin)
- CG17118 (uncharacterized protein)
- put (punt)
- Patj (patj)
- Lar (Leukocyte-antigen-related-like)
- Sox14 (Sox box protein 14)
- CG2116 (uncharacterized protein)
- Fas2 (Fasciclin 2)
- TrpRS (Tryptophanyl-tRNA synthetase)
- shn (schnurri)
- nudE (nudE)
- chn (charlatan)
- Dcr-1 (Dicer-1)
- Gtp-bp
- comm (commissureless)
- CG6701 (uncharacterized protein)
- ninaE (neither inactivation nor afterpotential E)
- Cul3 (Cullin 3)
- sli (slit)
- TER94 (Transitional endoplasmic reticulum 94)
- ben (bendless)
- Abl (Abl tyrosine kinase)
- ash2 (absent, small, or homeotic discs 2)
- sick (sickie)
- Rfx (Rfx)
- Nrt (Neurotactin)
- Bsg (Basigin)

Set: cell morphogenesis involved in neuron differentiation (GO:0048667)
